epidermal growth factor binding
Xenopus tropicalis, Gene Ontology annotations

Binding to epidermal growth factor.

Identifier: GO:0048408
Synonyms: EGF binding
Parent terms: is a growth factor binding; is a hormone binding
Aspect: molecular function
Evidence codes: IBA biological aspect of ancestor

Genes annotated directly (1):
- egfr (epidermal growth factor receptor): enables, IBA
